Organism: Rattus norvegicus
Source: Gene Ontology annotations
Aspect: biological process
Evidence codes: ISO sequence orthology; ISS sequence or structural similarity

Genes annotated directly (1):
- Pdxp (pyridoxal phosphatase): involved in, ISS; ISO

GO term: pyridoxal 5'-phosphate catabolic process
The chemical reactions and pathways resulting in the breakdown of pyridoxal phosphate, pyridoxal phosphorylated at the hydroxymethyl group of C-5, the active form of vitamin B6.
Identifier: GO:0032361
Parent terms: is a vitamin B6 catabolic process; is a pyridoxal 5'-phosphate metabolic process; is a aldehyde catabolic process; is a organophosphate catabolic process
